Beaulieu-Boycott-Innes Syndrome
Rattus norvegicus, Rat Genome Database disease ontology annotations

Identifier: DOID:9006768
Synonyms: BBIS; microcephaly, mental retardation, and distinctive facies, with cardiac and genitourinary malformations; THOC6-RELATED CONDITION; THOC6-related developmental delay-microcephaly-facial dysmorphism syndrome
Parent terms: is a intellectual disability; is a microcephaly; is a congenital heart disease; is a syndrome; is a Facies; is a Urogenital Abnormalities; is a Developmental Disabilities
Evidence codes: ISO sequence orthology

Genes annotated directly (1):
- Thoc6 (THO complex subunit 6): ISO from OMIM; ISO from ClinVar PMID:18414213
